Gene list: histone demethylase activity (H3-K27 specific) (GO:0071558)
Species: Caenorhabditis elegans
Database: WormEnrichr library GO Molecular Function GeneRIF
Set type: genes linked to the term through PubMed papers that mention both

Genes (9):
dpy-21, jmjd-1.2, lin-35, nurf-1, rbr-2, spr-1, spr-5, utx-1, wsp-1
